GO term: receptor guanylyl cyclase signaling pathway
Species: Caenorhabditis elegans
Database: Gene Ontology annotations
Description: The series of molecular signals initiated by an extracellular ligand binding to a receptor on the surface of the target cell where the receptor possesses guanylyl cyclase activity, and converts GTP to cGMP upon activation, and ending with the regulation of a downstream cellular process, e.g. transcription.
Identifier: GO:0007168
Synonyms: receptor guanylate cyclase signaling pathway; receptor guanylyl cyclase signalling pathway
Parent terms: is a enzyme-linked receptor protein signaling pathway
Aspect: biological process
Evidence codes: IBA biological aspect of ancestor; IMP mutant phenotype; ISS sequence or structural similarity

Genes annotated directly (7):
- daf-11 (Receptor-type guanylate cyclase daf-11;guanylate cyclase): involved in, IMP PMID:18832350; IBA; ISS PMID:10790386
- egl-4 (cGMP-dependent protein kinase;cGMP-dependent protein kinase egl-4): involved in, IMP PMID:18832350; IBA
- gcy-18 (Receptor-type guanylate cyclase gcy-18): involved in, IBA; ISS PMID:16415369
- gcy-23 (Receptor-type guanylate cyclase gcy-23): involved in, IBA; ISS PMID:16415369
- gcy-8 (Receptor-type guanylate cyclase gcy-8): involved in, IBA; ISS PMID:16415369
- hda-4 (Histone deacetylase 4): involved in, IMP PMID:18832350
- mef-2 (MEF2 transcription factor homolog): involved in, IMP PMID:18832350

Genes annotated directly: involved in, IBA (23):
gcy-27 gcy-20 odr-1 gcy-7 gcy-22 gcy-13 gcy-5 gcy-6 gcy-17 gcy-29 gcy-14 gcy-3 gcy-11 pkg-2 gcy-25 gcy-28 gcy-12 gcy-15 gcy-9 gcy-4 gcy-1 gcy-21 gcy-19
